Organism: Homo sapiens
Source: Enrichr library DepMap CRISPR GeneDependency CellLines 2023
Set type: genes whose CRISPR knockout reduces the fitness of a cancer cell line
Resource: https://depmap.org/

Genes (394):
MXRA7, DERL2, UXS1, NAMPT, GLRX5, TADA2A, FARS2, RFWD3, USP18, RHOA, SIGLEC11, UBE2G2, LSM12, DUXA, C1D, TPRKB, TEN1, NDUFB6, PARD3, BRAT1, MT2A, MRPL50, AASDHPPT, SLC3A2, ASPM,
SLC7A1, CAD, COASY, SEPSECS, NMNAT1, FADD, VTI1B, ZNF322, UBE2Z, MDM2, MRPS31, NCOA4, TAF13, RPL13A, SLC38A2, WDR70, ST3GAL1, GCSH, KRT8, FH, CCDC137, PAK2, EPOP, HUS1, ARHGEF5,
SPRR1B, CXCL2, CRYGD, IMMT, TRNAU1AP, ADAT3, COX6C, KRTAP12-4, COX5B, UBE2S, HJV, RHBDF1, MAP1LC3B, TSC22D2, PIGH, LCE1B, RRN3, PARS2, UBE2T, DARS2, COIL, LCE1F, SDHB, RGP1, CEP97,
LENG1, SLC25A38, PRADC1, RPP25L, LRRC37B, SCG5, ADRM1, MICOS10, USE1, ACSL4, CIAO2A, ARMC10, RTRAF, PM20D1, FAM50A, MIMS1, OR4K13, WAC, WRN, PTBP1, ZFAND5, COX11, NDUFA2, TNFRSF8, MRPL12,
FAAP24, NDUFB4, ORC3, PRPF39, YPEL3, TUBE1, FAAP100, UGP2, EEF1A1, WDR73, RPL21, KIDINS220, IDH3A, FLOT2, PTCD1, ELOF1, SEPHS2, ARHGEF7, UMPS, TSEN34, HTRA2, PEF1, SMS, CWC25, MPPE1,
DOLK, NPM1, ATP5PF, FANCM, PDZK1, COXFA4, MRPS28, NDUFS1, TRMT10C, MRPS18B, GRAP, MRPS33, GATB, NCKAP1, TMX2, ATP5MC2, ELMO2, PRKRIP1, ZFR, HSP90AA1, TRIM61, LAGE3, QRSL1, KIF18B, NDUFC1,
H2AC7, ABRAXAS1, CXCL1, CYC1, REM1, UQCRQ, TSC2, TSLIG3B, RTTN, BRIP1, ZBTB12, PDSS1, NACA2, RBM10, KIAA1143, FERMT2, GATC, NDUFV1, STEEP1, POLQ, ARMC5, DHODH, RPUSD4, NDUFB2, RPIA,
SINHCAF, TMSB10, BAP1, UQCRB, NDUFB8, INPP4A, SLC25A26, ZP3, FANCI, DLST, COX6B1, MRPL19, NFU1, NDUFA6, XRCC2, RPL23A, OR2T2, RPL6, RPL36A, AK2, DCTN1, TSC1, RPL15, FCGR1A, NDUFS2,
CA5A, PNKP, GFM1, NME2, OR8I2, INTS14, RARS2, MRPS6, YWHAZ, OR1E2, KRTAP21-1, MRPL24, FANCL, RPS10, OR9A2, ZNF658, RPSA, AURKAIP1, ZBTB39, RPS2, SLC25A5, ZNF622, ATP5MG, ENSA, NDUFB5,
ZZZ3, HNRNPA2B1, CEP131, HSF1, IL9R, ERAL1, NDUFA13, ERCC4, SLX4, ARMCX6, ANKRD49, SMG1, RAB7A, OR4C46, MKRN1, ADSS2, PDCD5, UTP14A, KHSRP, FANCD2, TEFM, IFNA21, C9orf78, SPICE1, XPR1,
NSUN4, G6PD, RCC1L, PIGS, YEATS2, NPEPPS, PARD6B, MDM4, TRIP13, HNF1B, CAND1, PRUNE1, STAMBP, BCL2L12, MRPL16, MRPL58, POLR1G, MRPS25, WDR48, PSD4, GPAT2, INS, PXN, AUP1, KRTAP10-1,
RPL22L1, FANCC, WDR36, H2AC8, RNF31, TCERG1, FLOT1, FBLIM1, UQCR10, AHCYL1, NDUFA8, AARS2, CHCHD5, GOLGA8N, DNLZ, OR6C6, CDK6, UBE2J1, SDHA, MDC1, BRD2, SDHAF2, ATXN10, PCNP, PIK3R4,
PF4, CS, KCTD10, ZFP36L1, ARPP19, SLC7A5, OR5AU1, SNRPD3, PPM1G, RBM18, PALB2, IMPDH2, CHTF8, ATP5MC1, RPL7L1, KRTAP10-9, AIFM1, NDUFB1, SPAG5, EIF3L, PARL, ALDOC, PPM1D, MAGEH1, LCE2C,
UQCC3, SHISA5, CEP350, MRPS35, LIAS, MRPS27, TEDC1, C17orf58, TADA3, LMBR1L, MRPL28, DNAJA1, NRBF2, METTL17, SSBP3, ALG10B, TAFAZZIN, MT1G, CEND1, RRAGC, TUBD1, COQ2, RFC1, OR10T2, ATG9A,
TRMT6, UBIAD1, RASGRP2, BRCA2, ZNHIT1, ZNF593, HMGN1, MT1X, RPL35A, PSMG1, MRE11, RNASEK, TXNRD1, COA5, RELA, HIGD2A, SSBP1, NUTM2A, KRAS, OLFML3, RNF39, CD2BP2, DLD, TWF1, INTS4,
MTX2, YME1L1, CTRB2, DPY30, ITPK1, SFTA2, IPPK, PKN2, TEDC2, FANCA, RFK, POT1, BRAP, HCN2, CACYBP, XAGE3, TOX4, ZNF273, FAF2

Set: SNG-M
